microRNA set: monomeric IgA immunoglobulin complex (GO:0071748)
Species: Homo sapiens
Database: miEAA, GO Annotations indirect mature

microRNAs (1):
- hsa-miR-155-5p
